microRNA set: circadian regulation of gene expression
Species: Homo sapiens
Database: miEAA, miRPathDB GO Biological process mature

microRNAs (7):
hsa-miR-3939, hsa-miR-4761-3p, hsa-miR-487a-3p, hsa-miR-141-3p, hsa-miR-34a-5p, hsa-miR-493-3p, hsa-miR-34a-3p
